Organism: Homo sapiens
Source: Harmonizome dataset NURSA Protein Complexes
Set type: protein complex
Association: protein-protein complex associations by identification of protein in complex recovered using IP-MS
Measurement: protein complex by immuno-precipitation followed by mass spectrometry

Genes (132):
ACTG1 ACTG2 AEBP2 AGAP3 AHNAK ALX1 ANLN ANXA2 API5 ARFGAP2 C4B CCDC6 CCT2 CCT3 CCT4 CCT7 CCT8 CKAP5 CLASP1 CLASP2 CLINT1 CNOT1 CSE1L DDX19A DDX39A
DIAPH1 DSP DYNC1H1 ECT2 EED EEF1A1 EEF1A2 EIF4A1 EIF4A2 EIF4A3 EIF4G1 ELOC EML3 EZH1 EZH2 FASN FHL3 FLNA FLNB FLYWCH2 FSTL5 GAPVD1 GATAD2B GCN1 GTF2I
HDAC1 HIP1R HNRNPK HNRNPM HNRNPU HSP90AA1 HSP90AB1 HSPA1B HSPA2 HSPA5 HSPA6 HSPA8 HSPB1 HSPD1 HUWE1 IGFBP3 IQGAP1 IRF2BP2 KIF23 KIF2C KIFC1 LMNA MAGED2 MAP7 MATR3
MTMR6 MTMR9 MYH11 MYH9 MYL6 MYO1E NDRG1 NIBAN2 PCBP1 PCBP2 PCBP3 PDCD10 PFKP PHGDH PLOD2 PTBP1 RACGAP1 RAD18 RAD50 RAVER1 RBBP4 REL RFC4 ROCK1 ROCK2
RPLP0 RUVBL1 RUVBL2 SEPTIN2 SEPTIN7 SEPTIN9 SHMT1 SUZ12 TAPBP TJP1 TJP2 TJP3 TKT TOP2A TOPORS TPM4 TRIP13 TUBA1B TUBA1C TUBA3E TUBB TUBB2A TUBB4B TUBB6 TUBB7P
TXNRD1 UBA52 VAC14 VCP VIM WDCP XPO1

Set: BL2136 (ROCK1)
